kidney (part 1 of 3)
Sus scrofa, TISSUES (Jensen lab), experiments channel; confidence from 1 to 5

1: One of a pair of vertebrate organs situated in the body cavity near the spinal column that excrete waste products of metabolism, in humans are bean-shaped organs about 4 1/2 inches (11 1/2 centimeters) long lying behind the peritoneum in a mass of fatty tissue, and consist chiefly of nephrons by which urine is secreted, collected, and discharged into a main cavity whence it is conveyed by the ureter to the bladder. 2: Any of various excretory organs of invertebrate animals.

Identifier: BTO:0000671
Parent terms: is a excretory gland; is a viscus; part of urinary tract; part of urinary system
Child terms with annotated genes: renal cortex (8882); renal medulla (8737)
Aspect: BrendaTissueOBO
Further genes annotated only to more specific terms: 2436

Genes annotated directly (1):
- GLI4 (GLI family zinc finger 4): confidence 1, Aarhus | confidence 0, Aarhus

Genes annotated directly: confidence 1, Aarhus (4652):
RSPRY1, DPY19L4, MEGF9, HIPK3, TELO2, SSBP1, LEPROTL1, PTEN, BACH1, FAM222B, SCAF8, TCAIM, PLOD2, ADAMTS15, ULK3, LOC100526209, SMURF1, SCARF2, SLC75A1, STK35, SLC39A9, SCAP, SKIC3, CCL21, PTPN11,
MTMR4, PPFIBP2, TYSND1, ROM1, MRPS18A, GCLC, ZBTB10, ROCK2, NLE1, C5orf22, ITSN1, SCAMP1, EMC9, F1RHI4_PIG, NCAPH2, MTCP1, MKLN1, B3GALNT2, DCAF7, SUGP2, RAB4B, ZDHHC8, CYTH1, SART3, KIF13A,
LIN54, METTL18, METTL22, MFSD2A, AKAP9, PRKRA, ITFG2, MOCS2, POGZ, POFUT4, VPS8, PSPH, KIF7, SLCO2A1, PCOLCE, PIGF, PTCD1, E4F1, ANGEL1, ZNF454, CDPF1, MINDY3, TUT4, BTBD9, GCDH,
SLAIN2, RRP9, PTGIS, PTBP3, DNASE2, YTHDC2, CD9, DNAJC16, IGF2R, CCDC80, TOR2A, C1orf21, EFNB2, ASAP2, EIF2B5, ATP6V0D2, C1QC, TBC1D8, NOL8, IBTK, PAQR9, HS6ST1, RASGEF1B, LRRC14, RARS2,
TXNDC9, POP4, ABRAXAS2, DYRK2, NSUN5, DTWD1, LOC110257935, KCNU1, MBD1, HPGD, ABHD3, C19orf54, ALDH1L2, ATP23, SDR39U1, TGFBRAP1, ABCF3, NUDT16L1, SLC35H1, ITGB1BP1, CRYBG1, SOS2, ANK2, NRTN, VEGFD,
TRPM7, PRR15, TCERG1, MVB12B, CXCR4, SNX11, CCNT2, CCDC22, G3BP1, UTP11, RAD1, NUDT22, ZNF514, RASA3, PDSS1, MCMBP, INTS4, PPM1M, CSPP1, STRBP, TOR1A, EFNA4, SNX24, KATNBL1, DNAJC18,
FZD6, LDLRAP1, GOLT1B, SWAP70, LOC100512181, OTULIN, RCN2, PARL, STK24, EMCN, ECD, NRIP1, METRNL, EHMT2, TMEM25, CARS1, LOC102164731, PUM3, CDC40, CAPZA2, RPL7L1, DCPS, ATAD3A, DONSON, TIPRL,
ARRB1, SAMHD1, TMEM52B, KIAA0513, PRELID2, ANO10, TRPM4, MICAL3, RALGPS1, WDR59, ZKSCAN5, EMP2, ZRSR2, PRKD2, TIE1, NPRL3, SCRN3, RELL2, WHAMM, GBP2, SPRYD3, PRKAB1, PES1, GREB1, PPM1F,
ANKFY1, XYLT2, LOC100516891, SLC23A2, DDX18, NCK1, ZDHHC20, CPEB2, LMBRD1, EDNRB, WDR72, DDHD2, GOLM2, ADCY9, FAM131C, SRPK1, ASB7, STAM, ARHGAP10, CAPN7, LOC100623441, NKAP, FBXW11, PGM5, SCUBE1,
CASP3, ADCY6, MEF2A, ABCA1, CXorf38, MRPL32, FBXW9, TOX3, CD58, KIAA0930, PWP1, BTBD7, SREK1IP1, FBXL3, SPG21, PRSS36, IRF2, INTS13, VPS54, DHX40, TAF1A, FMR1, DHODH, TP53I11, KMT2C,
LOC100621521, ICE1, PPIG, FUBP1, CNP, NFKBIL1, KMT5B, CTF1, ADAM10, USH1C, ALG12, LRPPRC, IPO9, RHPN1, CYFIP2, BTBD3, LINS1, RBM12B, POSTN, CHERP, DHCR7, ETV1, WWTR1, NAA30, LAS1L,
IRAK1, POU2F3, GPBP1L1, TMEM102, CHD3, SYTL2, ATG4C, COX15, ZW10, SMAP1, MRPS5, DERA, MAP4K4, JMJD1C, LYRM7, TFRC, BSND, CCAR2, TADA3, TMEM171, LRRK2, FBXL6, ACTR6, HEMK1, ADGRF5,
LOC102158088, SPOCK2, PPP6R2, RIPK3, FNDC3A, BCL6, LRRC41, SLC39A1, UBR1, ABTB1, APOA1, FXN, CCNH, INPP5K, PEX11A, RBM18, RCHY1, SCNN1D, MAPK8IP3, ZBTB48, PTK2B, TMEM51, POLR2A, FAM8A1, HTD2,
ACSF3, FBXO42, GATA3, THRB, ELP4, TRMT6, CP, SMARCD3, PLEKHA6, MRPL35, NUDT6, TPK1, PTRH1, PTPRG, CEP41, SYCP3, ELP2, PCGF3, NGEF, DIRAS3, TYROBP, APOC2, EYA3, INO80B, HIPK2,
USO1, PLTP, NID1, NAGPA, SYNM, GNAI1, PRKD3, TRIO, DNTTIP2, ZNF397, NCOA7, GTPBP8, SHC1, KLHL14, PITPNM3, MYL11, CLK4, POLR2M, LITAF, HLCS, IP6K1, MAGOHB, MCUR1, HS1BP3, TTC39B,
GON4L, L1CAM, SLC29A3, LOC100521232, BRD10, PLAAT3, MED17, SNX33, FBXO17, RCC2, TSN, BAHD1, ZNF512, GMPS, SYT7, CEP120, CEP63, ANKHD1, CADM4, HRH4, MED13, VGLL2, CCDC25, TMEM42, GTF2H3,
SEC14L2, APEX2, MARS1, TNS3, PLCB1, TMEM87A, PAPSS2, TFR2, RGS1, ATP9B, BNIP3L, KLHDC2, FHAD1, PPP2R2A, PCYT1A, STAP2, LIMS1, TBC1D16, TIMP1, DTX2, NLRX1, LRCH1, NDOR1, RABGAP1, RAB40B,
KMT5A, LOC100153925, PGM3, ZNFX1, ZNF667, PEAR1, SNRPA1, NOM1, FAM227B, NUP35, TM7SF2, SMO, NEURL1, SLA-DMB, NUAK2, ADGRF1, PLEKHG6, TMEM72, TANC1, CTNNBL1, APLF, ACLY, SLC46A1, HEATR1, LRCH4,
DVL3, I3LND9_PIG, SLC9A6, YJU2B, KANK1, GEMIN5, EGR1, ADGRE5, PSIP1, COQ10B, RFX1, PLEKHO1, FYN, EDC4, FGG, SLC25A45, SPNS2, SLC35B3, ZFP64, PREP, MRTFA, ATOSA, PDE4D, AIF1, HBS1L,
PIGB, XPOT, TLR3, ING4, ARHGAP32, ADAR, ACVRL1, MTFR1, MSANTD2, MKRN2, SSH3, IL33, FAM219B, PMF1, ZNF777, TMEM209, RAB25, SAP30L, TMEM101, TSEN34, COL4A5, LUZP1, CLDN3, AQP6, TOPBP1,
SC5D, CBLL1, ANTXR1, TGS1, HOXB2, TLNRD1, PCED1A, PACS1, NOTCH2, THAP4, ITSN2, HOXB6, WASL, SCNN1B, NEK4, CHRDL1, CITED4, NIPSNAP3A, ARMC12, STX2, FAM13A, MBTPS2, SLC4A11, TFE3, RCAN2,
YLPM1, ABI3BP, INIP, OSGEPL1, ENTPD4, GSS, GAPDHS, POLG, MAP3K3, CDYL, PTPRA, PARP2, WDR82, A0A5G2QKY7_PIG, TOMM34, UBE2D4, ACVR2A, LOC100627283, UCHL3, PHF12, TXNDC11, GADD45B, CERS5, USP15, NR1D1,
ENTPD7, USP24, DEFB121, SLC10A3, HSPG2, CAB39L, RALGAPB, VCAM1, C2orf76, UPRT, OMD, TMEM43, MGAT4A, HYCC2, ALDH16A1, CUTC, SLC71A1, ARRDC4, PHKA1, RNF157, FRAS1, ZBTB47, HPCA, OGFOD2, DAP3,
DDX31, MMACHC, TP53BP2, PXDC1, NPAT, CCDC9, HAUS2, NPHP1, STING1, CYB561D2, EPDR1, CLN8, PSMG2, LOC100737821, IFRD1, VPS16, RNF123, RFK, PDGFRB, ZFYVE27, COL6A2, FBXW10B, LOC100627222, RPS6KA1, POPDC1,
SNUPN, ZNF687, EPC1, LAMC1, CLDND1, PKN1, TRA2A, HARS1, TM2D2, SH3TC1, ACAT2, MAL2, LOC100513362, FRMD8, CDH3, SEC22C, RXRB, ATXN7, COG3, PARP1, MAGEF1, CCNQ, GM2A, RBBP9, ITPK1,
MRPL44, PYGM, WDR47, DENND4B, HERC3, PRRG2, HOOK2, KLHL21, HPS3, CASQ2, ACSM5, TIMM29, FBXO11, CSNK1G3, IZUMO4, LRRFIP1, CD247, FPGT, ZNF12, PIAS1, PCDH1, MED1, FHIP1B, BRWD1, FGFR1OP2,
ZMYND8, TUBA8, TRIM37, SIRT6, ZZZ3, UFSP2, UTP4, ACOT6, MED11, HEATR6, CHIC1, SEC24D, MARCHF5, PTPRB, SMARCAD1, TSPAN12, TRAF6, EIF4G3, STX10, PHF14, TP53INP2, ANO6, ZCCHC14, MLLT1, ACTN1,
GSR, IFIT5, PHYKPL, RNF38, GTF3C5, RCOR1, PAK1IP1, COMMD6, C20orf194, LSM14B, ORMDL1, TSTD2, COG6, ELOA, PPIL3, TNPO1, PARP16, SLC5A1, EFEMP2, PIAS4, CNOT9, RRAGD, FASTKD1, RNF183, GLG1,
MOGS, DRAM2, PARN, ASB6, RHBDD3, MIA2, ZNF146, PKN2, FBXO8, NOP56, SETD2, SEC23A, HEPACAM2, PPP1R15B, LIN7B, SOS1, A0A287BAP6_PIG, ACVR1B, SLC49A3, GPR108, GEMIN8, NUP54, MYL6, STAM2, MBIP,
MAP6, CPSF7, KCP, GDE1, CXCL10, CDKN2AIP, SLC9D1, PTCD2, RNF113A, MLXIPL, THYN1, ATF7IP, MPHOSPH10, TSC22D2, SLC35D2, CNOT6, SRP72, TJP1, PPP4R3A, ATOH8, ABRAXAS1, PKDCC, MYCT1, SMAD9, NFX1,
GZF1, TSC2, MEMO1, SLC6A6, YJU2, POLL, LYRM1, ATG16L1, F1SBB9_PIG, GAB1, IRF1, MARCKS, TSPYL2, CLDN1, DUSP14, CABCOCO1, BIN1, E2F6, ATRNL1, ZNF322, NCOA5, URGCP, GPR137, RNF20, GREM1,
SYNE2, SLC25A24, NOTCH4, SPI1, HID1, TM7SF3, GNPNAT1, GFER, DOHH, ETNK2, SLC39A6, GABPA, ARHGEF3, HEATR5B, TOMM70, TYK2, ABHD4, GALK2, A0A5G2QXZ6_PIG, SEMA3G, LY96, SMC1A, MACF1, TRMT61B, SAFB2,
WIPF2, FOSL2, PPP1R10, POP7, SLC4A1AP, KITLG, AKIP1, SPTY2D1, SLC9A8, FARSA, NRF1, RAB19, INTS11, METTL4, KAT14, TNNI3, DNTTIP1, AGBL2, CRYZL1, VDAC3, EIF4E3, PURA, FZD7, CCDC43, RGS5,
PHYHIPL, NFIL3, MAGOH, NXN, NDUFAF7, PBDC1, SMYD5, ABLIM3, ENOPH1, DCP1A, NBAS, CDS2, RNF19B, NAA40, BMAL1, PRPF40A, BLTP2, CPSF3, SPOUT1, LPCAT3, IL18BP, PRKCA, POC5, PGAP3, DNAJB14,
GGT5, RBM27, DAAM2, PUM1, STOML1, GOLGA3, MIER2, KLHDC10, AXIN1, GALNT12, FOLR1, KLHL18, SKP2, MRPL48, GALNT7, A1CF, TRUB2, CDC42EP1, RNF7, HDDC3, NUDT13, RPUSD1, VPS45, USP36, SETD4,
GLE1, ATF3, NOLC1, ARRB2, CCN1, FEM1B, CD36, DNAJC2, FUBP3, RETREG1, HES1, TMEM263, UBR2, DLGAP1, WDR5, TTR, IQCE, RNF121, CPLX1, SPPL2A, PIGU, F10, NXT2, LACC1, GNA14,
SLC35A5, TYW5, PHF20L1, ATP6V0A4, EBP, NKTR, TANGO2, BCAT2, LTV1, GNG2, NOSIP, RDH14, RMDN2, KATNB1, CHPF, TMX4, ADAM9, C6orf52, MAGI1, SAP30BP, ZFPL1, ZKSCAN1, POLR1C, ADGRL4, I3LQC1_PIG,
MINPP1, PEBP4, ME3, CD40, RNF103, MCAM, DAXX, KIAA1671, LRP5, PPCS, HDAC5, BCL7A, TIMCC, ACOX3, RHPN2, HCFC1R1, FASN, SMARCD2, NIPAL3, TRAPPC6B, RHOF, TNRC18, CYP24A1, LTO1, B4GALT3,
CIDEB, SCAF4, CSE1L, SMYD2, ISOC1, MTFMT, DDX20, CKAP5, ZNF609, HYAL2, LIMD2, RAB15, LOC100520117, FXYD5, ANKRD42, LCN2, PHF11, TACSTD2, GBF1, ENOX1, SNX21, MED16, DNMT3A, ABITRAM, NMI,
MAPT, ZMPSTE24, PRKAR2A, STMN1, ADPRS, ICA1, AKR1B1, ERN1, WRAP73, UBOX5, TLK1, POLR3H, PELI1, MIGA1, ANAPC7, POPDC3, RILPL1, MEGF8, ODF2, S100G, EFL1, IGSF11, FYRD1, HSF2, JAG2,
NEK11, KPNA5, PCP4L1, ISG12(A), ARHGEF12, CIZ1, PPP1R3C, FASTKD3, MRPS2, FYTTD1, RMDN1, PKHD1, IFT88, FBXO48, FGFR2, STX3, RAB22A, HMX2, RPS6KA3, NUCB2, XRCC6, FBXO10, RILP, IFI44L, BLOC1S2,
KLHDC7A, KIZ, RTCA, SMARCE1, LSS, RARA, BRPF1, BRD4, TEAD3, RASL10A, ADGRG1, CRELD2, TMEM53, SALL1, FLT1, LOC100521688, MMP15, PSMD12, TTC13, EFR3A, GNPDA2, EIF2AK4, NUP98, GSTA1, AP1M2,
CIAO3, PDCL, C19orf53, FOXI1, YAE1, MIMS2, DHFR, DCLK3, SLC4A9, TSPO, MYBPHL, RBM19, TRIM22, NAGLU, DEF6, EHBP1, ENTPD1, ARAP1, ING2, C8orf37, VPS52, PLCG1, RUSC2, KDM1A, LPAR1,
SLC61A1, FBXO2, PPP2R5E, KDF1, PDGFRA, QRICH1, CYRIA, PPP1R26, NCBP1, SLA2, NF1, VPS37D, AQR, CCL5, ARL6IP4, USP25, BMPR2, BTRC, CLIP1, NOL9, RGCC, EHD2, SETD1A, SUZ12, FBXL17,
RBBP5, ALG13, SPPL2B, POP5, ADK, GDAP2, ZFTRAF1, RTF1, UNK, DHX57, SMC6, PDK1, IGSF5, KBTBD11, OGT, EFCAB14, MIER1, OPA1, YTHDF2, SPRED1, TBC1D23, SIPA1L1, CADM1, FAM20A, MROH1,
KMT2D, AP1S2, NUP43, FAM181B, CYLD, COL6A3, AKIRIN2, CARD19, HIRA, GPN1, WDR20, EXOC4, ASPH, MYO9A, TAF10, NEURL4, LIMD1, INO80C, SH3BGR, PTPRCAP, ABCC5, KCMF1, CSTF2, CLINT1, PEG3,
WASHC4, ATL3, ZNF217, NDUFC2, DGUOK, MYEF2, CCNG2, LOC100620992, MYNN, C3, RAF1, FBRS, COG2, VTA1, TSPAN5, MAD2L1, NRAS, ARL10, MRTFB, CEBPZOS, PTCD3, OTUD6B, SMAP2, IL17RB, PTPRJ,
VMA12, ZNHIT3, SLMAP, CAMKK2, EFCAB11, B4GALT2, TIMP2, HECTD1, PAXBP1, CASD1, SLC30A4, RFTN1, TFIP11, AP5B1, AKT3, TWSG1, ICE2, MTMR10, KLF3, C6H1orf174, TIRAP, POGLUT1, DPH5, LENG9, HOXA7,
SETD7, TOP3B, ABLIM1, LARP4, PFKFB3, AMBP, TRAPPC11, TMEM184A, GNG14, PRDM4, ARPIN, STARD4, CPSF6, CCDC91, CLASP1, NOL10, CC2D1A, ERAP1, TMEM107, BCAS4, ABHD2, HS6ST2, SDF2, FBXO38, TOX4,
NCOA2, TARBP2, PDGFC, MARCHF7, SNRNP27, TRAF2, JAK3, XPO6, SOX6, PRPF18, PFKFB2, RCAN3, TGFBR1, SMARCA5, VEGFA, MRPS18B, FAM13B, I3LQ36_PIG, GGA1, EOGT, TPP2, ARID4B, ANKZF1, FCF1, SLC30A9,
RMND1, IRGQ, FRA10AC1, KDM3B, ECM1, EPB41L4A, A0A5G2RCA9_PIG, LIAS, HIVEP2, HEBP2, SLC68A1, LOC100736865, PLAT, MYO1C, BLTP1, DCBLD2, DNAJC28, OSGEP, F1SSK4_PIG, MED8, GHR, CARNMT1, IFT27, TTC4, KAT2A,
RAD50, RNLS, AHCYL2, LRBA, CDC14B, CYB561D1, TUT7, GLCE, PRP4K, A0A5G2QDW9_PIG, LAGE3, AGFG1, RSPH3, CLP1, GRB10, EPS15L1, SAV1, HEXIM2, AIMP1, RFC1, PPP6R1, MYO1D, LRRC57, IL27RA, FIBP,
RAB33B, CCDC82, MRPL15, DKC1, TECTA, FASTK, SPIRE2, SNRNP40, PDPK1, F1RY71_PIG, LZTR1, SERPINB6, ETS1, ABI1, NEIL2, CLCC1, LYPLA2, THUMPD3, PPIP5K2, DENND4C, C5orf24, MAN1A2, PTPN13, CRACDL, TAF2,
UCK1, PNPLA6, CLSTN3, GOLGA4, WDR11, MVK, ZNF134, POLD4, WFDC3, TSPAN4, FAM161A, TRIM35, GSDMD, MED27, ZNF189, THAP6, AP1G2, DNAJC1, FAF2, ACSL4, THTPA, TRMT1L, SERINC5, LIMCH1, CARS2,
MEP1B, EMX2, NEIL1, PWP2, P3H1, VWA8, SLC25A34, NOC3L, IRF9, CGN, EXTL3, FXYD6, WDFY1, G6PC3, ANAPC5, SFT2D3, CLASP2, ZFP62, SMNDC1, OVGP1, KATNA1, HOMEZ, HSPBP1, CACHD1, PDS5B,
IFT52, TOPORS, GMPPA, PPP1R12C, TLN2, MIER3, LARP4B, TTYH3, ITGA2B, CLEC11A, BTG3, FZR1, WDR48, BAK1, PLXNA1, NUBPL, ANKRD11, ATIC, BAP1, DEDD2, B4GALT7, PDHX, SLC38A10, NANS, C2orf49,
ZNF24, DGKD, ZCCHC2, ALKBH7, PLCL2, RTL6, LOC102164650, ITPR2, MOSPD3, FNIP1, JAK2, HOXB7, ZNF655, IARS1, TSPAN11, IGF2BP2, MTPAP, ATP9A, ZNF638, VWF, TPRKB, FRZB, NSF, DNAJC10, APOD,
GPX8, PHRF1, BEND6, CNNM2, PLAC9, PNPLA8, PI4K2A, AARS2, LOC100523310, IKBKB, TEX30, PRKCD, EMC8, S100A4, CAPN1, TBC1D1, C9orf40, SCYL1, LYPD6B, GNL1, KCNJ10, ALG3, USPL1, PRKAR2B, WDR19,
SPOPL, UNC13B, AP2A1, TMF1, DEPTOR, PPAT, RGS2, SLC44A2, NSD1, IGSF8, CREBZF, CS, PLA2G6, HDDC2, ANKRD40, ABCB8, SLC25A28, CARM1, OXSR1, RUFY1, DYNC2H1, MARCHF2, IGFBP6, NUDCD2, DUSP28,
GKAP1, K7GNK3_PIG, SLC16A9, COIL, GATB, ABCB6, ARRDC2, MAGEH1, STN1, NUP155, TNFAIP1, MAPKBP1, FANCL, ZMYM3, SRF, VPS37A, RASSF1, IFT81, SCAF1, HDAC7, CTSL, UBE2K, VPS39, DUSP10, PRRC2C,
AMMECR1L, FBXO7, EP300, EPB41L1, MAP3K1, TMEM245, CAVIN3, OBI1, SIK2, TTC8, SLC5A2, TMEM47, EIF4ENIF1, WDTC1, HOXC6, PALM, SMC5, PAN2, CUL2, MRRF, RNF111, ABHD5, RAB3IL1, RIN2, GOSR1,
OXSM, THAP3, MAP7D1, KDM4B, COMMD8, FASTKD2, WDR24, CDK11, APBB3, PELP1, ZFYVE19, ARID1A, PTPRU, GALNT18, AMIGO1, ERCC3, FRMD3, ZNF410, KCTD6, PPM1D, CWC22, ARNT, LARGE1, BCLAF1, NOL4L,
PCNA, LGR4, MID2, BMX, ANKRD27, RSRC1, MED10, SLC22A23, SBSPON, DNAJC8, ATP2B1, B3GNT2, PLEKHA1, PRPS1, GNPTAB, ATP8B2, THUMPD2, ELF3, CHD2, YPEL1, SRP19, U2SURP, KDM5C, LYAR, PKD2,
ZFAND2A, LYSMD4, TUFT1, ESF1, NHEJ1, MAIP1, MAPRE2, SELENOI, NUP107, C6orf89, ZNF7, TAF9B, ATF6, FAXDC2, MATN2, PDZD8, FAM167B, RAB35, MTAP, LCMT2, KCTD12, PDE4B, GAPVD1, NCOA3, NEK1,
PRR5, RAB18, LRRFIP2, EXO5, XPO1, PNKD, NF2, NOP2, ZFYVE1, SECISBP2L, MERTK, AFF4, LUC7L, NR1D2, MFAP3, MKKS, RAD17, PRPSAP1, FAM174A, TERF1, GFRA1, CLMN, CD2AP, HAPLN3, SMU1,
PLPP5, TASOR, EARS2, PHACTR4, CLDN16, TACC1, ATG2A, GNLY, ZNF608, LOC100523244, LOC100127131, THAP7, COL12A1, SGMS2, HMBS, DDX56, C11orf1, TBC1D8B, CCDC186, SCIN, FAM177A1, TAB1, JCAD, C11orf52, PTPRC,
SLC22A9, ZFYVE9, RAPGEF2, TGM2, SPA17, TMEM82, GPR137B, RIT1, CCDC85B, ECM2, BRAT1, FADD, PPP3CA, DR1, MYL3, TBC1D9B, ENTREP1, ABR, C1orf131, SLC38A12, MON1A, KANSL2, PANK4, FBLIM1, PPP2R3A,
FAM133B, NUP205, TATDN1, ACBD4, C12orf4, HDGFL3, KANK3, LRRC42, LIMK2, MEX3C, TEK, ATP6V1G3, CCDC126, PPP1R1B, PIGL, OSBPL10, TAF5L, CEP170B, SMIM8, AHNAK, PIGA, SLC9A2, B4GALT1, SAMD4B, GGPS1,
KBTBD2, GNA13, PIK3CB, EPS15, F2R, EDEM3, TUSC3, MBNL1, MIA3, ZFAT, RAP1GAP2, NUP153, CNOT3, IKZF5, SPRED2, IQGAP1, C11orf68, I3L7W9_PIG, SNX15, PSPC1, RNF145, C16orf58, CMTM8, UTRN, DMAC2,
NT5C2, WASF2, SPOCK1, ADNP2, SCN1B, I3LEF0_PIG, LOC100513346, ATG13, FAM43B, DTD1, CDK8, LOC100513863, FBXL4, MAP3K4, PDIA5, PUM2, WDR74, LOC100514009, METAP1, JADE1, MARK2, BOD1, RAB23, HAUS7, CERT1,
PIN4, CDC42BPG, PHKB, MTERF2, TSTD3, CELSR1, TMOD3, GTPBP1, PPP2R5B, BLOC1S4, POLR2B, CDH8, CNIH4, TTC7B, PIK3IP1, NPNT, TACC2, RSL24D1, FADS6, EIPR1, ADAMTSL2, B4GALT5, GABARAPL1, UBLCP1, NT5C,
MOCS3, HSF2BP, XPR1, KAT5, C12orf29, DICER1, PTPN2, DES, SLC25A14, PRPF39, TMEM204, RRM1, HARS2, MAFK, CCNDBP1, F1RYH2_PIG, ASB11, SSX2IP, CDC42SE1, AAGAB, CCDC86, DHX8, SLC22A4, FEM1C, SMG8,
CEACAM18, ELF2, IFNGR1, BAZ1B, NUP214, TADA1, C1H15orf61, OLFML3, CHST2, TLE1, RPS6KC1, NQO1, NHSL3, CIDEA, SLN, ABCE1, TSC22D4, MYO7B, LMBRD2, AFDN, FGD4, ADPRM, SAE1, MIPOL1, HTATSF1,
SLC25A20, MYO9B, GFPT1, SLC25A27, TEC, CCHCR1, MTMR1, BMP1, ST3GAL3, GLIS2, LOC100624136, TXNRD2, MRPS22, KHNYN, LOC100625207, RABEPK, HMG20A, DHX38, PLA2R1, URI1, SLC4A2, FAAP100, CAPN15, CEBPA, GPATCH2L,
GPBP1, DUSP11, ASB1, RECQL5, CPNE1, ITPR1, MBD6, MST1, SLK, WDR13, RNASEH2A, TARS1, POLR1E, DNMT1, SERINC4, BLOC1S5, CD93, MAK16, LOC100622590, C1GALT1, PLEKHM1, MED25, KDM5A, TSLIG3A, NKIRAS2,
TFCP2L1, COP1, TCF7L2, USP53, AFF1, ERP44, DPF2, OFD1, NSUN4, HERPUD2, ZFC3H1, TCOF1, SEC24A, NRDC, L2HGDH, RCC1, PIGX, EIF4A3, LOC100739663, NUDT15, B3GNT3, TSLIG1, LYZ, CDK10, BASP1,
AGPAT5, EIF2B1, TXNRD3, HAGHL, GABBR2, CPED1, SLC35A1, CDKN2C, PANK2, SORCS2, USP12, VAMP2, TPST2, ELOC, ELF1, PDE8A, ICE1-2, MYD88, OBSL1, ERG, CLDN23, SNRPD1, SUPT7L, MPHOSPH8, DALRD3,
IST1, TIPARP, BRMS1L, VCL, RHOD, LHX1, GIGYF2, CPSF2, GASK1B, RWDD4, ABHD11, TMEM223, CAMSAP1, LAMC3, INPPL1, CD34, SORBS2, CREBBP, CLEC14A, ENTPD8, PFKP, IL6ST, MSL1, TTC31, ERO1A,
LHPP, SGPP2, HGSNAT, LIG3, ELAC2, KAT7, PLEKHA8, TACO1, WRAP53, CUL5, TMEM61, MMGT1, SUPT20H, SLC25A23, WDR12, RIMKLB, MUC20, SGSH, MEX3D, HNF1A, GAK, CDC73, DENND10, AVPI1, SLC25A37,
RABIF, NCOR2, DDX1, MTO1, TNIK, SLC35E1, ELK3, GPANK1, RRM2B, EPC2, PAFAH2, ZER1, A0A286ZNZ8_PIG, GET4, IHH, RTN4IP1, MRPL50, ZNF704, FAM20B, SNX30, RPP30, TMEM214, ARHGAP12, TFDP1, ZNF239,
TP53, KDM1B, HAUS1, TUT1, MCU, OGA, AMOTL2, VANGL1, CSK, ACSS2, VSTM5, GRB7, FITM2, MRPL55, FAAH, OSMR, LOC102162880, GJA1, SORCS1, LONRF3, IFT80, SHH, DCAF15, PYROXD2, TMEM185A,
ATG4D, VIRMA, ENC1, ARHGAP35, FAM91A1, CKS2, PATL1, CLCN2, GPAA1, RAB34, AKAP11, TRAPPC8, PROSER2, NUP62, SH2B1, NSD3, RASA1, ZFX, F1SPW0_PIG, DOK4, TBCE, NHS, NR3C1, PANK3, AGTR1,
TAF13, NEO1, NDUFAF4, BSDC1, ZBTB1, ANKS3, MPDZ, TRAPPC14, CDKAL1, ZNF576, HOXD10, NEK9, CAMLG, DNAAF2, FNDC3B, CYB5D2, TARBP1, MAP2K5, DAB2IP, KHDRBS1, PAMR1, GSKIP, TMEM242, LOC100525350, VLDLR,
EIF2D, PDE3B, NABP1, PDE12, IL13RA1, CTTNBP2NL, BACE1, STARD3, SUSD6, PAX2, MCRS1, NPLOC4, MIGA2, RSF1, LOC100152566, PRXL2B, SUPT3H, C14H12orf43, IL17D, INVS, RPRD2, TRIM47, EED, UBE2W, CASP9,
LOC100157086, GTPBP10, TRNAU1AP, AKAP8, PLPP2, ATP11C, DNPEP, DACH1, MECOM, BICC1, AZGP1, LRP6, CYREN, ARMC1, ZBTB18, HMGCR, GMFG, PHF2, CNNM4, CDK12, RHBDF1, WDR89, ZC3H4, PIP4K2A, C4H8orf76,
SPRYD7, COG8, CETN3, LSM6, THOP1, PSME4, BRCC3, UBAP2L, TMED1, NECTIN1, CAMK2N1, CLN5, TRIP4, EXD2, A0A286ZHX0_PIG, MSL2, AGBL5, TEFM, HEATR5A, GATA2, VAV2, TRMT2B, NUP188, C1QTNF6, GMNC,
FGD5, HMGB3, PIGO, THAP1, MTERF1, OAZ3, ISLR, NRXN1, CDK5, CDK5RAP3, MYL4, MRS2, TNKS2, GIPC2, COQ4, ATXN2L, C2CD2L, LRRC59, AKAP17B, KPTN, PLEKHA5, SMN1, DEPDC7, ZNF326, ELL2,
CAMK1, ACAP2, STX16-NPEPL1, NEMF, ORC4, TMEM170B, USP3, CCDC30, ARHGAP45, GORASP1, ASB8, NXF1, DDX54, CDC37L1, TAF1B, ATXN2, CCDC50, GBA3, SGPP1, BTBD10, A0A5G2QK97_PIG, TMED3, AR, TESK1, CYRIB,
VWA1, POLB, PMEPA1, PEX6, HSPB6, WIPI1, SHARPIN, SHPK, LMTK2, MPV17L2, NADSYN1, SLC39A11, LDB1, FYB1, HYKK, FBXO9, NAA15, ZNF395, BST1, LZTS2, LRP11, NOP14, ANKRD46, UTP25, ANTKMT,
RPS27L, MGLL, CISH, TULP3, MCOLN2, LARGE2, RANBP9, POGK, DDX52, TSEN2, HCCS, NKAPD1, SNAPC2, ANKRA2, BROX, AGO4, SBF1, PDILT, TTC9C, GYS1, PKP3, UNC5B, CEP57, TCHP, SLC35A2,
RCC1L, R3HDM2, ZMIZ2, TSLIG3B, SLC25A44, RCE1, ANKMY2, PTPN9, MCAT, RBM38, NSDHL, SQLE, ELMO3, DENND5A, FICD, FEN1, KLF6, DTX3, RB1, RUVBL2, IFI35, ASNS, DKK3, DENR, HOXB5,
RPIA, SUV39H2, AP5M1, FZD4, BLTP3B, ATF5, IFT38, C6orf132, NARF, MED9, CLEC16A, PCSK7, KMT2E, LOC100519022, ZCCHC8, PDLIM1, PML, HDAC10, GALC, COG7, NTHL1, LDLRAD3, TSC1, GGTA1, CIBAR1,
INTS7, ST7L, SORL1, AGGF1, TRIM45, TPR, PAX9, PIM2, TMEM222, SLC25A25, DPY19L3, MED15, GPRASP2, SLC35D1, KAT8, IQSEC1, SFXN5, NPR1, C1orf198, ART4, APMAP, CHD1, SLC22A17, STX5, MTA3,
MTHFR, ST7, ATXN3, ODAD4, PER2, ITGA10, MTF2, HMGCS1, TOR3A, GINS4, SLC44A1, LARS2, ANKRD49, MAPK6, TXLNG, GTF3C6, SUPT6H, DUSP12, KATNIP, RBFOX2, DDX50, KLHDC8A, PPP1R3D, F8, C5orf51,
ENDOG, MYLIP, ERMP1, H2AX, GRIK2, DMAC2L, HECA, NFKBIE, PIM1, FRS2, GIT2, ARHGAP27, LEMD2, INPP4A, EXOSC8, APTX, ZC3H14, NTMT1, EDC3, LOC100622780, TBC1D10B, LMAN1, ITGA2, TBC1D24, SCO2,
AEBP2, SYNJ2BP, ZNF740, DTNB, IFT57, CUEDC2, BMI1, STAT5B, TCF3, GC, DET1, LGALS9, FLAD1, MTA2, NUAK1, PITPNM1, KCTD2, KCTD9, PLEKHF1, MBTD1, SMAD7, OSBPL3, GRIPAP1, HOXB4, AGPS,
SPATA24, FTSJ1, LOC100519177, ZNF629, PDP1, FAR1, MOSPD1, SNRNP35, FOXP4, CACUL1, XAB2, FAM117A, FAM199X, ZNF830, POLR3C, DPYSL2, HMCES, SETD5, LMNB2, PPP1R12A, PDCL3, DLG5, ZBTB22, AHCTF1, UBN1,
KANSL1L, LTBP1, TAMM41, SP1, LOC100518860, LYPD1, AMD1, TUBB2B, RIPK1, CAPG, DNAI3, SWSAP1, UTP20, SLC30A7, MECP2, SCLY, A4GALT, LOC100516084, DAGLA, XRCC5, TMEM106B, MRAS, HTR1B, GGA3, SRP9,
PSMD5, HEMK2, GPN3, PRR14L, CSAD, EIF2B2, QTMAN, GCLM, NAT10, PPIE, FBXO3, SFTA2, REPS2, HMGXB3, SLC26A6, INTS5, COL4A3, OCLN, FREM2, SRBD1, PTPRD, FBXO21, NID2, EGFL7, I3LBH4_PIG,
TRMT5, LGALS3, CCDC12, SNAP23, PRDM16, PTDSS1, JAG1, FUT1, TRMT1, VAMP4, AREL1, PEX3, NOP58, SLC44A3, PHLDA1, ARID2, ARHGAP44, DUSP23, PHOSPHO2, TLR4, MTMR2, RIPK2, CCNL1, EXOSC6, TNNT2,
SNX7, BCAS3, NAXE, F1S3X0_PIG, JMJD4, CPE, UBAP2, CRELD1, LOC110259265, RFFL, ARID1B, SPRY2, EID1, MFSD6, MXI1, LPGAT1, INTS6, SAMTOR, ARHGEF11, EPHA1, ODR4, FLVCR1, RYK, SUMF2, NUB1,
TTC14, HOXA10, POLR2C, PM20D2, PRRC2B, ERAL1, VPS41, DGKZ, LOC100520992, ARFGEF2, RAPGEF1, NCBP3, HSPA13, RIC8A, ZNF48, BCL9, ATP6V0A2, LFNG, TBC1D14, RMND5A, ZNF787, CAMK2G, ENOX2, PPP1R14A, PLXND1,
H1-3, WIZ, USP30, MRPS35, JUNB, DLG3, KCTD1, NVL, GJA5, UACA, NCKAP1, SLC39A14, TMLHE, TUBGCP4, PHF1, KLHL20, DNAJC24, FAM50A, NAGA, LARS1, TMEM33, IFT25, ITGAL, TRIM24, LRRC8A,
KLHDC4, PAQR3, EPHB4, CDH13, SLC31A2, ANKRD13A, I3LFU3_PIG, SPTLC3, MAPKAPK5, CBX1, TMEM184C, KLC2, EIF2S1, PIH1D2, NAA16, ATF2, CHM, GTF2B, DSTYK, RBBP6, GMCL1, CFAP126, ZNF526, PDLIM5, POLD2,
AMOT, MLLT10, SMARCC1, CHD1L, IFITM1, C17orf80, ETV2, PEX5, BLZF1, TFEC, PIK3C3, SLC60A1, CLK2, NCOA1, AMIGO3, RTN4, NICOL1, UBE4A, C18orf25, PKP2, CNTFR, SYCE2, ATP13A3, UNC45A, THAP5,
PIK3CA, TAB3, KIF21A, HSPA14, INO80, NPAS2, SEC22B, PNO1, DHX29, MAST3, TYW1, GALNS, SGCA, OSTM1, STBD1, TSC22D1, TENT5C, SLC27A1, SLC4A1, RCN3, KBTBD4, BMS1, DCTN3, SRPX2, FASTKD5,
IPO4, BUD13, PPP1R15A, PI4KB, TFPT, CSNK2A2, F1SDC8_PIG, TBC1D15, GRB14, MON1B, EMP3, FOXO4, LRRC58, MAP3K10, ATP2A3, LGALSL, SOCS5, GNB2, DNAJC6, RAD51B, CTIF, LYPLAL1, SBNO1, ZNF260, MCEE,
SIRT5, FBXL12, ALOX5AP, ZHX1, C6H1orf50, CEPT1, TBL2, OSGIN2, ANKRD16, RANBP6, CHFR, CRACD, LMNB1, RND2, SCYL2, INTS3, ADCK5, DGAT1, SLC39A13, ZXDC, RCN1, LOC100738822, CNOT4, FAXC, ATG9A,
THOC2, A0A480K168_PIG, LSR, PLPP6, LOC100626988, RDH5, CFH, PDE6D, ROCK1, SPNS1, PRKAG2, FGL2, USP28, BCKDHB, GUF1, PEX14, MAPKAPK3, ABCC1, GORAB, PTPMT1, ITM2A, PNPT1, KRIT1, DEDD, TAPBPL,
CMTM7, TBCCD1, CCKAR, NBN, MOB3C, MOV10, SCG5, USP8, ZFYVE16, PLOD1, EIF2S3, PRCC, CYB561A3, HOXA5, SP3, NMRAL1, ERF, SMARCA4, MAGIX, GPHN, FHL2, DIAPH1, SLC19A3, OSBPL8, SIL1,
TLCD1, ABCF2, FRRS1, LOC106504547, RNGTT, CIAO1, CNOT1, LOC100517502, LDAH, BSPH1, RGL3, ATXN7L3, NPEPPS, AKR1C1, SLC52A3, ERGIC1, IFT172, SFSWAP, TRIM26, RSC1A1, RNFT1, TMEM63B, PTPN12, UBE2H, SFMBT2,
ZNF789, POFUT2, LNX1, NKIRAS1, CREB3L1, LAT2, TRMT2A, IFT140, SPECC1L, SCFD2, MED30, ZNF276, KIAA1614, TBC1D22A, RNF25, ZNF32, ESYT2, NELFB, TARS2, TMEM170A, PRR14, TAF3, KRAS, RITA1, NUDT17,
RMP64, LTBP3, HOXB8, MRTO4, FBXO6, AP3M1, EXOSC4, GPATCH3, CYTH2, ASH2L, TTC3, RUNDC1, NDUFA6, PICK1, PRKRIP1, FADS2, SRCAP, SLC26A4, C15orf40, RNF135, PXK, ZNHIT6, TRPC1, SRGN, FNBP1,
ANKRD9, ECPAS, APLN, EFCAB7, PDE1A, RCBTB2, C19orf25, ZNF277, ADGRL1, SMPD4, ANKRD12, CAMSAP2, AMZ2, STRN, PTK7, STXBP3, ZNHIT2, MAPK8IP1, METTL27, PPP1R7, SIDT2, LNX2, TSEN15, TNIP2, RND3,
EXOSC1, TENT4A, VPS37B, ST6GALNAC6, AMIGO2, RAC2, LIN7A, TBC1D20, RFC4, MEN1, FAM193A, RAB3IP, AIP, ZMIZ1, HMGB2, MAST2, LOC100521877, BNC2, TMEM178A, TCP11L1, IARS2, MIB2, RHOQ, VPS36, RABGEF1,
LOC100153598, CUX1, MARVELD2, TMUB1, LOC100515643, SNX14, SCAMP5, SLC12A9, SLC5A8, UQCC2, METAP1D, LDB2, TNPO3, NCK2, CLCN1, VHL, INSIG1, CDR2L, DROSHA, RALGAPA2, TRAFD1, WIPF1, SMC4, CDO1, FRYL,
ZBTB12, TOGARAM1, INTS1, TMEM134, SLC2A12, COL14A1, THOC6, CDADC1, FBF1, BRI3BP, EEF2K, PPARD, CLK3, PPP1R14D, RUFY3, APBA3, LPIN3, VASN, ZDHHC3, FARP1, MKNK1, MAN2A2, LRSAM1, SLC35A4, RIN3,
UBE2E2, REXO4, NFYB, GRPEL2, OAS2, FBXW4, COPS2, RBIS, USP46, ELMOD1, SYNRG, SIK1, SIAH2, TMED8, ALKBH6, HOXD9, RAMP1, PTPN1, PPP1R9B, EI24, CAST, ACTL6A, CKAP4, STK10, SNRNP200,
TMEM160, A0A5G2RBJ3_PIG, RAE1, HTT, STIM2, POLK, NEK6, CCZ1, KIFAP3, PUS7, DOCK9, LAPTM5, SMAD2, TBX3, ME2, PUS3, POLR3D, TGIF1, EDEM1, SLC35E2, TMED6, ANXA1, HPS4, TEP1, MED21,
PRMT9, CREBRF, EGFLAM, COL15A1, L3MBTL2, F5, PDCD10, UGCG, CDK13, RHBDD1, MAP3K21, SLC30A5, MTMR3, KLHL41, NDST2, NRP1, MAPK1IP1L, HIP1R, ADPGK, ACYP1, RPA2, SMG6, ADAM17, MTIF2, SMYD3,
JOSD1, CDC5L, SMTN, SRP54, CCDC92, UCHL1, TMEM183A, SPTLC2, GTF3C1, HVCN1, C4H8orf33, BACC1, ALDH3A1, WDR54, KHDC4, R3HDM1, RPE, FOXO3, PPOX, ADGRL2, RPF2, JMJD6, IRAK1BP1, KPNA1, PIGH
